retrograde axonal transport of mitochondrion
Mus musculus, Gene Ontology annotations

The directed movement of mitochondria along microtubules in axons towards the cell body and away from the presynapse.

Identifier: GO:0098958
Synonyms: retrograde axon transport of mitochondria
Parent terms: is a retrograde axonal transport; is a axonal transport of mitochondrion
Aspect: biological process
Evidence codes: IBA biological aspect of ancestor; IGI genetic interaction

Genes annotated directly (3):
- Agtpbp1 (ATP/GTP binding protein 1): acts upstream of or within, IGI with Agbl4 (occurs in hippocampal neuron) PMID:30420556
- Agbl4 (ATP/GTP binding protein-like 4): acts upstream of or within, IGI with Agbl4 (occurs in hippocampal neuron) PMID:30420556
- Actr10 (ARP10 actin-related protein 10): involved in, IBA
